embryo implantation
Macaca mulatta, Gene Ontology annotations

Attachment of the blastocyst to the uterine lining.

Identifier: GO:0007566
Synonyms: blastocyst implantation
Parent terms: is a reproductive process; part of multicellular organism development; part of female pregnancy
Child terms with annotated genes: trophoblast cell migration (4)
Aspect: biological process
Evidence codes: IEA electronic annotation; ISS sequence or structural similarity

Genes annotated directly (1):
- SOD1 (superoxide dismutase 1): involved in, ISS

Genes annotated directly: involved in, IEA (5):
FUT7, TPPP3, EMP2, PCSK5, CALCA

Further genes annotated to more specific terms (4):
SMAD2, MMP2, TGFBR1, SMAD3
